HOXB9 (Homo sapiens): relations recorded in curated interaction databases

HOXB9 interacts with AHCYL1 (BioGRID) [PMID 33961781]; AHCYL2 (IntAct/BioGRID) [PMID 28514442, 33961781]; APBA1 (BioGRID) [PMID 33961781]; ARGLU1 (IntAct) [PMID 30698747]; ARIH1 (IntAct/BioGRID) [PMID 28514442, 33961781]; BPIFA1 (IntAct/BioGRID) [PMID 32296183]; BTG1 (BioGRID/HPRD) [PMID 10617598]; BTG2 (BioGRID/HPRD) [PMID 10617598]; CALCOCO2 (IntAct/BioGRID) [PMID 25416956]; CARD10 (IntAct/BioGRID) [PMID 32296183]; CCND1 (BioGRID) [PMID 15277517]; CCNF (BioGRID) [PMID 33729478]; CD6 (BioGRID) [PMID 33961781]; CERS6 (BioGRID) [PMID 33961781]; CIC (BioGRID) [PMID 29844126]; CKLF (IntAct/BioGRID) [PMID 28514442, 33961781]; COIL (BioGRID) [PMID 34079125]; CREBBP (BioGRID/HPRD) [PMID 11585930]; CYP2S1 (IntAct/BioGRID) [PMID 28514442, 33961781]; CYSRT1 (IntAct/BioGRID) [PMID 32296183]; DDA1 (BioGRID) [PMID 37689310]; ECT2 (BioGRID) [PMID 22990118]; EGLN3 (BioGRID) [PMID 26972000]; EIF1AD (BioGRID) [PMID 33961781]; EP300 (HPRD) [PMID 11585930].
HOXB9 interacts with EXOSC8 (IntAct/BioGRID) [PMID 32296183]; FAM168B (IntAct/BioGRID) [PMID 32296183]; FEV (IntAct/BioGRID) [PMID 35140242]; FHL5 (IntAct/BioGRID) [PMID 32296183]; FOXA1 (IntAct/BioGRID) [PMID 25609649]; FOXC1 (IntAct/BioGRID) [PMID 25609649]; FOXC2 (IntAct/BioGRID) [PMID 25609649]; FOXD3 (BioGRID) [PMID 25609649]; FOXE1 (IntAct/BioGRID) [PMID 25609649]; FOXF1 (IntAct/BioGRID) [PMID 25609649]; FOXK2 (IntAct/BioGRID) [PMID 25609649]; FOXS1 (IntAct/BioGRID) [PMID 25609649]; GOLGA2 (IntAct/BioGRID) [PMID 25416956]; GOLGA6L9 (IntAct/BioGRID) [PMID 32296183]; H2BC10 (IntAct/BioGRID) [PMID 25281560]; H2BC4 (IntAct/BioGRID) [PMID 25281560]; H2BC6 (IntAct/BioGRID) [PMID 25281560]; H2BC7 (IntAct/BioGRID) [PMID 25281560]; H2BC8 (IntAct/BioGRID) [PMID 25281560]; H3-3A (BioGRID) [PMID 36089195]; H3-3B (BioGRID) [PMID 36089195]; H3C1 (BioGRID) [PMID 36089195]; H3C10 (BioGRID) [PMID 36089195]; H3C11 (BioGRID) [PMID 36089195]; H3C12 (BioGRID) [PMID 36089195].
HOXB9 interacts with H3C2 (BioGRID) [PMID 36089195]; H3C3 (BioGRID) [PMID 36089195]; H3C4 (BioGRID) [PMID 36089195]; H3C6 (BioGRID) [PMID 36089195]; H3C7 (BioGRID) [PMID 36089195]; H3C8 (BioGRID) [PMID 36089195]; HOPX (IntAct/BioGRID) [PMID 20211142]; HOXA1 (IntAct/BioGRID) [PMID 32296183]; HSPB2 (IntAct/BioGRID) [PMID 32296183]; HSPB2-C11orf52 (BioGRID) [PMID 32296183]; ING4 (IntAct/BioGRID) [PMID 20211142]; JUN (IntAct/BioGRID) [PMID 25609649]; KAT2B (BioGRID) [PMID 27613418]; KRT27 (IntAct/BioGRID) [PMID 32296183]; KRT34 (IntAct/BioGRID) [PMID 32296183]; KRT40 (IntAct/BioGRID) [PMID 32296183]; KRTAP1-1 (IntAct/BioGRID) [PMID 32296183]; KRTAP1-3 (IntAct/BioGRID) [PMID 32296183]; KRTAP1-5 (IntAct/BioGRID) [PMID 32296183]; KRTAP10-8 (IntAct/BioGRID) [PMID 32296183]; KRTAP10-9 (IntAct/BioGRID) [PMID 25416956]; KRTAP12-2 (IntAct/BioGRID) [PMID 32296183]; KRTAP17-1 (IntAct/BioGRID) [PMID 32296183]; KRTAP19-5 (IntAct/BioGRID) [PMID 32296183]; KRTAP2-3 (BioGRID) [PMID 32296183].
HOXB9 interacts with KRTAP2-4 (IntAct/BioGRID) [PMID 32296183]; KRTAP3-1 (IntAct/BioGRID) [PMID 32296183]; KRTAP3-2 (IntAct/BioGRID) [PMID 32296183]; KRTAP4-12 (IntAct/BioGRID/HPRD) [PMID 16189514]; KRTAP4-2 (IntAct/BioGRID) [PMID 32296183]; KRTAP5-7 (IntAct/BioGRID) [PMID 32296183]; KRTAP5-9 (IntAct/BioGRID) [PMID 25416956]; KRTAP6-2 (IntAct/BioGRID) [PMID 32296183]; KRTAP6-3 (BioGRID) [PMID 32296183]; LZTS2 (IntAct/BioGRID) [PMID 21516116, 32296183]; MAP2K3 (BioGRID) [PMID 27684187]; MAPK14 (IntAct/BioGRID) [PMID 26186194, 28514442, 33961781]; MCC (BioGRID) [PMID 33961781]; MDFI (IntAct/BioGRID/HPRD) [PMID 16189514, 19060904, 32296183]; MID2 (IntAct/BioGRID) [PMID 25416956, 32296183]; MTSS2 (BioGRID) [PMID 33961781]; MTUS2 (IntAct/BioGRID) [PMID 32296183]; MYBBP1A (IntAct/BioGRID) [PMID 20211142]; NAGK (IntAct/BioGRID) [PMID 28514442, 33961781]; NBPF19 (BioGRID) [PMID 32296183]; NFIA (IntAct/BioGRID) [PMID 35140242]; NOLC1 (IntAct/BioGRID) [PMID 28514442]; NOTCH2NLA (BioGRID) [PMID 32296183]; NOTCH2NLC (IntAct) [PMID 32296183]; OIP5 (IntAct/BioGRID) [PMID 32296183].
HOXB9 interacts with PARP1 (BioGRID) [PMID 35271311]; PAX8 (IntAct/BioGRID) [PMID 35140242]; PCSK5 (IntAct/BioGRID) [PMID 32296183]; PFDN5 (IntAct/BioGRID) [PMID 32296183]; PHTF1 (IntAct/BioGRID) [PMID 20211142]; PIP (BioGRID) [PMID 33961781]; PLEKHG4 (IntAct/BioGRID) [PMID 32296183]; PNMA1 (IntAct/BioGRID) [PMID 25416956, 32296183]; POLR1C (IntAct/BioGRID) [PMID 32296183]; PTBP3 (IntAct) [PMID 22575643]; RBPJ (IntAct/BioGRID) [PMID 25609649]; RBPMS (IntAct/BioGRID/HPRD) [PMID 16189514]; RNH1 (BioGRID) [PMID 33961781]; S100A2 (BioGRID) [PMID 33961781]; S100P (BioGRID) [PMID 33961781]; SAT1 (IntAct/BioGRID/HPRD) [PMID 16189514, 19060904, 25416956]; SFMBT1 (IntAct/BioGRID) [PMID 32296183]; SIRT1 (BioGRID) [PMID 27613418]; SLX4 (IntAct) [PMID 19596235]; SOX15 (IntAct/BioGRID) [PMID 20211142, 35140242]; SOX2 (IntAct/BioGRID) [PMID 35140242]; SPZ1 (IntAct/BioGRID) [PMID 20211142]; STAU1 (BioGRID) [PMID 36232890]; TAL1 (IntAct/BioGRID) [PMID 21988832]; TCEAL1 (IntAct/BioGRID) [PMID 26186194, 28514442, 33961781].
HOXB9 interacts with TEAD1 (IntAct/BioGRID) [PMID 35140242]; TEAD2 (BioGRID) [PMID 25609649]; TENM4 (IntAct/BioGRID) [PMID 32296183]; TET2 (BioGRID) [PMID 30404004]; TLX1 (IntAct/BioGRID) [PMID 35140242]; TLX3 (IntAct/BioGRID) [PMID 35140242]; TNS2 (IntAct/BioGRID) [PMID 32296183]; TRIM27 (IntAct/BioGRID) [PMID 32296183]; TRIP6 (IntAct/BioGRID) [PMID 25416956]; VSX1 (IntAct/BioGRID) [PMID 35140242]; VTN (IntAct/BioGRID) [PMID 28514442, 33961781]; WASF3 (IntAct/BioGRID) [PMID 28514442, 33961781]; ZNF408 (IntAct/BioGRID) [PMID 20211142].